Utp3 (UTP3 small subunit processome component)
Mus musculus, ChIP-Atlas target genes

Method: ChIP-seq peaks within 1 kb of the transcription start site, averaged over public experiments; at most 1,000 genes are listed

Genes ranked by mean peak score (236):
Gm3667, Sspn, 2610042L04Rik, Gm3752, Gm3739, Sfi1, Gm2237, Gm13276, Npas4, Utp3, Pgk1, Iqsec3, Zfp729a, Gm3636, Gm10406, Ap1g1, Ndufb3, Hycc2, Tyw5, Maip1, Fut10, Fdxacb1, Cfap68, Erdr1x, Fut8,
Mrpl44, Tcte3, Dynlt2a2, Ermardl1, Dynlt2a3, Ddx18, Dux, Tbc1d14, Tlk2, Zfp994, H4c12, Ddx4, Nsfl1c, Ywhae, Gprin1, Ddost, Celsr3, Ppp2r5a, Rrp15, Atp6v1h, Zfp934, Dars1, Cacng2, Ermardl2, Fbxo8,
Cep44, Smarca5, Hjurp, Ap1m1, A730008H23Rik, Gm3264, Hmgxb4, Etaa1, Eif3b, Anapc10, Abce1, Elk4, Vwa8, Usp3, Slc39a13, Nup93, Dnlz, Wdr4, Glra1, Clasp1, Zfp964, Ufc1, Ift56, Rrs1, Xkr7,
Tcf3, Nr2c2ap, Adnp, Zfp560, Gdap1, Smim8, Nol12, Itgb3bp, Efcab7, Zfp868, Tmem242, H4f16, Mrpl39, Ddx59, Tsc1, Fam227b, Dtwd1, Ppp1r12b, Pfn4, Mtg1, Zfp984, Tsnax, Terb1, Srp54c, Srp54b,
Mtf2, Drc8, Cr1l, Bms1, Agk, Fcor, Tpr, Odr4, Tut7, Sorbs2, Rsad1, Eef1akmt2, Ccdc88a, Sugp2, Pigc, H3c13, H2bc18, Chgb, Armc6, 4930558K02Rik, Zfp985, Rpl7a, Med22, Eps15, Nvl,
Exoc2, Supt7l, Slc4a1ap, Flywch1, Sh2b1, Polr2a, Nuf2, Cltc, Abl2, Zfp996, Tab1, Mnd1, Znrf1, Tssk6, Tmod3, Tmem101, Sdccag8, Rbl1, Ndufa13, Golga3, Cep170, Ccdc9, Telo2, Gm13287, Gm13285,
Mterf4, Kcnb1, Zc3h7b, Smg7, Rbm34, Ctnna3, Vcpip1, Riok1, Cage1, Tars3, Exosc8, Exd1, Chp1, Alg5, Zfp111, Wiz, Prmt3, Pls1, Meiob, Tcf12, Selenot, Homer1, Eci1, Brd7, Ssbp1,
Dmap1, Btf3, Sh3glb1, Klhl20, Hmox1, Gm3696, Spata31e2, Nop58, Hhat, Acsf3, Stx16, Slc35a1, Palb2, Ndufaf1, Hlcs, Zfp268, Dpy19l4, Dctn5, Cutc, Cox15, Alad, Gm13275, Actr1b, Prmt7, Aaas,
4930447C04Rik, Yif1a, Ctsl, Tor1aip2, Tor1aip1, Ptp4a1, Gabpb2, Trmo, Pogk, Mrpl16, Zfp1006, Nudt9, Mgst3, Dnajb12, Btbd8, Vamp4, H3c15, H3c14, Cfdp1, Nmnat3, Ndufs3, Kbtbd4, Srp19, Spout1, Mei4,
Crtc1, Abcc5, Dnajb1, Vps4a, Spint1, Mrpl42, Rxylt1, Naa16, Zdhhc6, Vti1a, Rnls
